Dasatinib
Homo sapiens, DSigDB

Evidence: kinase inhibitor profiling, Roche panel

Targets (9):
- SIK2 (salt inducible kinase 2): Ki 0.794328 nM
- PDGFRA (platelet derived growth factor receptor alpha): Ki 10.0 nM
- SRMS (src-related kinase lacking C-terminal regulatory tyrosine and N-terminal myristylation sites): Ki 0.630957 nM
- HCK (HCK proto-oncogene, Src family tyrosine kinase): Ki 0.316228 nM
- PDGFRB (platelet derived growth factor receptor beta): Ki 1.25893 nM
- TNK2 (tyrosine kinase non receptor 2): Ki 2.51189 nM
- PTK6 (protein tyrosine kinase 6): Ki 5.01187 nM
- CSF1R (colony stimulating factor 1 receptor): Ki 6.30957 nM
- EPHA2 (EPH receptor A2): Ki 3.98107 nM
